PMC5892724-fj.201700693R.st1.xlsx-Canonical CLOCK genes-Unnamed 1 CLOCK
Homo sapiens, Enrichr library Rummagene transcription factors

Study: PMC5892724
Set type: gene sets mined from supplementary tables of open-access papers
Resource: https://rummagene.com/

Genes (11):
- BMAL1 (basic helix-loop-helix ARNT like 1)
- CLOCK (clock circadian regulator)
- CRY1 (cryptochrome circadian regulator 1)
- CRY2 (cryptochrome circadian regulator 2)
- DBP (D-box binding PAR bZIP transcription factor)
- NR1D1 (nuclear receptor subfamily 1 group D member 1)
- NR1D2 (nuclear receptor subfamily 1 group D member 2)
- PER1 (period circadian regulator 1)
- PER2 (period circadian regulator 2)
- PER3 (period circadian regulator 3)
- RORA (RAR related orphan receptor A)
